PDCD1
Homo sapiens, Harmonizome dataset Pathway Commons Protein-Protein Interactions

programmed cell death 1. This gene encodes a cell surface membrane protein of the immunoglobulin superfamily. This protein is expressed in pro-B-cells and is thought to play a role in their differentiation. In mice, expression of this gene is induced in the thymus when anti-CD3 antibodies are injected and large numbers of thymocytes undergo apoptosis. Mice deficient for this gene bred on a BALB/c background developed dilated cardiomyopathy and died from congestive heart failure. These studies suggest that this gene product may also be important in T cell function and contribute to the prevention of autoimmune diseases. [provided by RefSeq, Jul 2008] (NCBI Entrez Gene Database, 5133)

Link: http://www.ncbi.nlm.nih.gov/gene/5133
Set type: interacting protein
Association: protein-protein associations from low-throughput or high-throughput protein-protein interaction data
Measurement: association by data aggregation

Genes (55):
- DNAJA2 (DnaJ heat shock protein family (Hsp40) member A2)
- CD274 (CD274 molecule)
- TRBV12-3 (T cell receptor beta variable 12-3)
- CD247 (CD247 molecule)
- SLC25A3 (solute carrier family 25 member 3)
- HLA-DQA1 (major histocompatibility complex, class II, DQ alpha 1)
- HLA-DQA2 (major histocompatibility complex, class II, DQ alpha 2)
- RPL23 (ribosomal protein L23)
- DICER1 (dicer 1, ribonuclease III)
- RPS27L (ribosomal protein S27 like)
- PRMT5 (protein arginine methyltransferase 5)
- PDCD1LG2 (programmed cell death 1 ligand 2)
- PTPN6 (protein tyrosine phosphatase non-receptor type 6)
- HLA-DPA1 (major histocompatibility complex, class II, DP alpha 1)
- HLA-DQB2 (major histocompatibility complex, class II, DQ beta 2)
- CD3D (CD3 delta subunit of T-cell receptor complex)
- TRB (T cell receptor beta locus)
- SSR1 (signal sequence receptor subunit 1)
- HLA-DRB4 (major histocompatibility complex, class II, DR beta 4)
- TRBC1 (T cell receptor beta constant 1)
- CD3G (CD3 gamma subunit of T-cell receptor complex)
- HLA-DRB3 (major histocompatibility complex, class II, DR beta 3)
- CD4 (CD4 molecule)
- RPS3 (ribosomal protein S3)
- SLC25A6 (solute carrier family 25 member 6)
- EIF2B4 (eukaryotic translation initiation factor 2B subunit delta)
- HSPD1 (heat shock protein family D (Hsp60) member 1)
- HLA-DRB1 (major histocompatibility complex, class II, DR beta 1)
- SLC25A13 (solute carrier family 25 member 13)
- LCK (LCK proto-oncogene, Src family tyrosine kinase)
- RPL38 (ribosomal protein L38)
- SLC25A5 (solute carrier family 25 member 5)
- HNRNPUL1 (heterogeneous nuclear ribonucleoprotein U like 1)
- SIRT1 (sirtuin 1)
- ATP1A1 (ATPase Na+/K+ transporting subunit alpha 1)
- SOCS1 (suppressor of cytokine signaling 1)
- HLA-DRA (major histocompatibility complex, class II, DR alpha)
- CSK (C-terminal Src kinase)
- TRAC (T cell receptor alpha constant)
- IPO9 (importin 9)
- HLA-DQB1 (major histocompatibility complex, class II, DQ beta 1)
- TARBP2 (TARBP2 subunit of RISC loading complex)
- TMEM33 (transmembrane protein 33)
- HSP90AB1 (heat shock protein 90 alpha family class B member 1)
- DDOST (dolichyl-diphosphooligosaccharide--protein glycosyltransferase non-catalytic subunit)
- HLA-DPB1 (major histocompatibility complex, class II, DP beta 1)
- RUVBL2 (RuvB like AAA ATPase 2)
- PTPN11 (protein tyrosine phosphatase non-receptor type 11)
- EEF1A1 (eukaryotic translation elongation factor 1 alpha 1)
- WDR77 (WD repeat domain 77)
- AGO1 (argonaute RISC component 1)
- HLA-DRB5 (major histocompatibility complex, class II, DR beta 5)
- CD3E (CD3 epsilon subunit of T-cell receptor complex)
- SART3 (spliceosome associated factor 3, U4/U6 recycling protein)
- TRA (T cell receptor alpha locus)
